# retrograde axonal protein transport

Organism: Mus musculus
Source: Gene Ontology annotations
Aspect: biological process
Evidence codes: IGI genetic interaction; ISO sequence orthology

The directed movement of proteins along microtubules from the cell periphery toward the cell body in nerve cell axons.

Genes annotated directly (3):
- Cttn (cortactin): involved in, ISO
- Dlg2 (discs large MAGUK scaffold protein 2): involved in, IGI with Map1a (occurs in hippocampal neuron; has input Grin2a; occurs in hippocampal neuron; has input Grin2b) PMID:26609151
- Map1a (microtubule-associated protein 1 A): involved in, IGI with Dlg2 (occurs in hippocampal neuron; has input Grin2a; occurs in hippocampal neuron; has input Grin2b) PMID:26609151

Identifier: GO:0099642
Parent terms: is a retrograde axonal transport; is a axo-dendritic protein transport
